Disease: L-ferritin deficiency
Species: Homo sapiens
Database: Orphanet rare diseases and associated genes
Description: A rare genetic hematologic disease characterized by decreased or undetectable serum L-ferritin with otherwise normal laboratory parameters. Clinical signs and symptoms include generalized seizures, atypical restless leg syndrome, mild neuropsychologic impairment, and progressive hair loss. Asymptomatic cases have also been reported.
Identifier: ORPHA:440731
Parent terms: is a Disorder of iron metabolism and transport; is a Rare genetic hematologic disease; is a Rare hematologic disease

Associated genes (1):
- FTL (ferritin light chain): disease-causing germline mutation(s) (loss of function), PMID:23940258 | disease-causing germline mutation(s) (gain of function), PMID:23940258
